Compound: Lestaurtinib
Species: Homo sapiens
Database: DSigDB
Evidence: ChEMBL activity

Targets (1):
- HTT (huntingtin): Potency 1584.9 nM
